# forebrain neural plate

Organism: Danio rerio
Source: FishEnrichr library Anatomy GeneRIF Predicted zscore
Set type: genes predicted for the term from their co-expression with genes already linked to it

Genes (23):
dmbx1a, mab21l1, vsx2, pax3b, ctnnb1, fzd3a, gbx2, scube1, zic1, otx1, sim1a, tcf7l2, pax6b, zic3, nrarpb, bhlhe22, rax, nr2e1, irx3b, hsp70.3, otx2b, six3b, ihhb
